# hsa-miR-214

Organism: Homo sapiens
Source: miRecords validated targets

Validated targets (2):
- ZBTB20 (zinc finger and BTB domain containing 20): PMID 21654638
- PTEN (phosphatase and tensin homolog): PMID 18199536
